ZNF292 (zinc finger protein 292)
Homo sapiens, ChEA3 tissue library, cervix

Content: genes co-expressed with the factor in samples of this tissue

Co-expressed genes (300):
BDP1, CHD9, ANKRD36B, PIAS1, THOC2, CEP350, HELZ, ATAD2B, NPAT, AKAP9, SNX13, MTBP, SMCHD1, NSD3, ETNK1, FSD1L, ATM, SHPRH, FNIP1, PRR14L, CHD1, PHIP, BRWD1, PHF3, MKLN1,
DMXL2, ANKRD36, DOP1A, SMC5, GK5, XRN1, DCP2, CEP83, LTN1, KMT2C, ANKRD49, CEP290, RICTOR, ERCC6L2, PIK3C2A, ZNG1A, PRP4K, DMTF1, TRPM7, DDHD1, SCAF11, MRE11, SPICE1, ZNF675, OFD1,
TMEM65, POLK, UBN2, ERBIN, NEMF, UBR2, ANKRD10, CENPC, CNOT2, AC159540.14, TTC14, KDM5A, ATRX, BRAF, VWDE, MSL3, ANKRD36C, PIK3C3, GOLGB1, TPR, KDM4C, CRBN, VPS13C, ITPR2, ZNF644,
RAPGEF6, ARID2, CLK1, EZH1, SETX, SPATA6L, WASHC4, NPHP3, VTI1A, N4BP2L2, CHD2, VPS8, U2SURP, USP34, ZNF800, NABP1, SCAI, ABCA5, CCDC186, BIRC6, ZDHHC17, RP11-1070B7.3, ARHGAP26, RPGRIP1L, GPCPD1,
SAMD8, RALGAPA1, AHI1, RSBN1, CLK4, CPAP, ZFYVE16, LYST, ZNF81, CCDC144A, RALGAPA2, EXPH5, RANBP2, FER, TOR1AIP2, ZNF37BP, WDR11, ANKHD1, ZNF33A, SLC35F5, USP33, SYNE2, ZFX, SP4, AC069063.2,
MAB21L3, FCHO2, POU5F2, CCDC93, TRIM33, ASH1L, FNDC3B, RIF1, MAP3K2, UTRN, AC092881.1, MYNN, R3HCC1L, CEP295, CRLF3, UBE3A, FBXL20, EML4, CCDC82, TUT4, ATP2B1, GPR155, VPS36, BBIP1, ZNF714,
ZMYM2, USP15, BRD10, RP11-107K17.2, GGNBP2, VPS13A, RABGAP1L, RUFY2, NIPBL, RO60, RNPC3, PHF20L1, TAS2R64P, RSRP1, SRSF5, RSBN1L, ZNF559, REV1, CCDC144BP, HIVEP1, RNF169, RALGAPA1P1, BLTP1, ZNF407, NAA25,
RP11-289A15.1, POLI, EFHC1, RBM41, TCAF2, ZNF33BP1, ZNF493, LCORL, TBC1D12, TAS2R31, NOL8, CCNT2, TMEM161B, ZBED5, CHD6, SPAG9, ZNF33B, AC083875.2, RP11-160A9.3, TRIP11, GDAP2, PHC3, ATAD1, RESF1, PTPN4,
LCOR, LRRFIP2, CD46, RSF1, ZNF451, COG5, PLEKHA1, TAS2R50, LINS1, USP45, RP11-737O24.3, SREK1, TAS2R20, ACAP2, ZNG1E, BRIP1, TUT7, GSDMB, REV3L, RP11-475E11.2, WSB1, ZC3H11A, RLF, GPR22, OPHN1,
ANKRD20A8P, ZNF148, RNF19A, ZNF841, DENND4A, ZNF224, PUM3, TAS2R30, PRPF40A, SCAPER, TAS2R19, MCM9, USH2A, DGKE, IBTK, ATR, ANGPTL3, FBXL4, FGFR1OP2, TAS2R63P, PPIP5K2, NF1, PPP1R12A, POC1B, TNPO1P1,
PTGR2, KLHL15, MIS18BP1, FAM227A, TTC21B, METTL21AP1, TARBP1, IVNS1ABP, NGLY1, ZDBF2, EDRF1, FANCB, ZNF37A, ANKRD26, RP11-72B4.2, PUS7L, SF3B1, BACH1, UBR5, HEATR5B, MED13, RASA2, FAM204A, BPTF, PCNX1,
TAS2R4, ARID4B, GTF2H2, COL10A1, MPHOSPH9, RP11-406H23.5, CCDC90B, BRWD3, ANKRD28, PGBD2, TRIM13, MON2, ZNF780A, KIAA1586, RHEBP3, RP11-603K19.1, GIGYF2, DDX55, USP37, RP11-477E3.2, CTAGE7P, RP11-437B10.1, CCNJP2, ALG10B, AC026348.1
